# GLYBURIDE

Organism: Homo sapiens
Source: Probes & Drugs

Targets (42):
- ABCA1 (ATP binding cassette subfamily A member 1): inhibitor
- ABCB11 (ATP binding cassette subfamily B member 11): inhibitor; biochemical pActivity 5.22; cellular pActivity 5.28
- ABCC3 (ATP binding cassette subfamily C member 3): cellular pActivity 4.48
- ABCC4 (ATP binding cassette subfamily C member 4 (PEL blood group)): cellular pActivity 4.98
- ABCC8 (ATP binding cassette subfamily C member 8): blocker; cellular pActivity 8.37; drug target
- ABCC9 (ATP binding cassette subfamily C member 9): biochemical pActivity 6.89; cellular pActivity 6.66
- ALDH1A1 (aldehyde dehydrogenase 1 family member A1): biochemical pActivity 4.72
- BLM (BLM RecQ like helicase): biochemical pActivity 4.0
- CFTR (CF transmembrane conductance regulator): blocker, antagonist; biochemical pActivity 4.66; cellular pActivity 4.82
- CHRM1 (cholinergic receptor muscarinic 1): biochemical pActivity 4.65
- CISD1 (CDGSH iron sulfur domain 1): biochemical pActivity 5.1
- CPT1A (carnitine palmitoyltransferase 1A): inhibitor
- CYP1A2 (cytochrome P450 family 1 subfamily A member 2): biochemical pActivity 4.4
- CYP2C19 (cytochrome P450 family 2 subfamily C member 19): biochemical pActivity 5.0
- CYP2C9 (cytochrome P450 family 2 subfamily C member 9): biochemical pActivity 5.6; cellular pActivity 5.79
- CYP2D6 (cytochrome P450 family 2 subfamily D member 6 (gene/pseudogene)): biochemical pActivity 5.0
- CYP3A4 (cytochrome P450 family 3 subfamily A member 4): biochemical pActivity 5.2
- FBXO3 (F-box protein 3): biochemical pActivity 4.72
- HIF1A (hypoxia inducible factor 1 subunit alpha): biochemical pActivity 5.6
- HTR2A (5-hydroxytryptamine receptor 2A): biochemical pActivity 4.9
- HTR2B (5-hydroxytryptamine receptor 2B): cellular pActivity 4.82
- KCNH2 (potassium voltage-gated channel subfamily H member 2): biochemical pActivity 4.13; cellular pActivity 4.13
- KCNJ11 (potassium inwardly rectifying channel subfamily J member 11): inhibitor, antagonist; biochemical pActivity 5.7
- KCNJ8 (potassium inwardly rectifying channel subfamily J member 8): inhibitor
- KCNK2 (potassium two pore domain channel subfamily K member 2): biochemical pActivity 4.19
- LMNA (lamin A/C): biochemical pActivity 4.95
- MAPT (microtubule associated protein tau): biochemical pActivity 4.4
- NLRP3 (NLR family pyrin domain containing 3): biochemical pActivity 5.0; cellular pActivity 4.96
- PLAUR (plasminogen activator, urokinase receptor): biochemical pActivity 4.39
- PMP22 (peripheral myelin protein 22): biochemical pActivity 4.07
- PPARG (peroxisome proliferator activated receptor gamma): biochemical pActivity 6.18; cellular pActivity 5.64
- PTPN11 (protein tyrosine phosphatase non-receptor type 11): biochemical pActivity 4.75
- RORC (RAR related orphan receptor C): biochemical pActivity 4.5
- SLC15A1 (solute carrier family 15 member 1): cellular pActivity 4.6
- SLC15A2 (solute carrier family 15 member 2): cellular pActivity 5.11
- SLC22A6 (solute carrier family 22 member 6): cellular pActivity 5.8
- SLC22A7 (solute carrier family 22 member 7): cellular pActivity 4.91
- SLCO1B1 (solute carrier organic anion transporter family member 1B1): cellular pActivity 5.66
- SLCO2B1 (solute carrier organic anion transporter family member 2B1): inhibitor
- SURF1 (SURF1 cytochrome c oxidase assembly factor): biochemical pActivity 8.14
- TRPM4 (transient receptor potential cation channel subfamily M member 4): inhibitor
- TSHR (thyroid stimulating hormone receptor): biochemical pActivity 6.9
